Gene set: DAP
Organism: Homo sapiens
Source: Harmonizome dataset MSigDB Cancer Gene Co-expression Modules
Set type: co-expressed gene
Association: gene-gene associations by co-expression of genes across collections of microarray samples
Measurement: gene expression by microarray or RNA-seq
death-associated protein. This gene encodes a basic, proline-rich, 15-kD protein. The protein acts as a positive mediator of programmed cell death that is induced by interferon-gamma. Alternatively spliced transcript variants encoding distinct isoforms have been found for this gene. [provided by RefSeq, May 2014] (NCBI Entrez Gene Database, 1611)
Link: http://www.broadinstitute.org/gsea/msigdb/cards/MORF_DAP

Genes (78):
- AKR7A2 (aldo-keto reductase family 7 member A2)
- AP2S1 (adaptor related protein complex 2 subunit sigma 1)
- AP3S1 (adaptor related protein complex 3 subunit sigma 1)
- ARF3 (ARF GTPase 3)
- ARF4 (ARF GTPase 4)
- ATP6AP1 (ATPase H+ transporting accessory protein 1)
- ATP6V1A (ATPase H+ transporting V1 subunit A)
- BCAP31 (B cell receptor associated protein 31)
- CALM3 (calmodulin 3)
- CANX (calnexin)
- CLTA (clathrin light chain A)
- COPE (coat protein complex I subunit epsilon)
- COPS5 (COP9 signalosome subunit 5)
- CSNK2B (casein kinase 2 beta)
- DAP (death associated protein)
- DCTN2 (dynactin subunit 2)
- DDOST (dolichyl-diphosphooligosaccharide--protein glycosyltransferase non-catalytic subunit)
- DHCR7 (7-dehydrocholesterol reductase)
- ENSA (endosulfine alpha)
- ERP29 (endoplasmic reticulum protein 29)
- F8A1 (coagulation factor VIII associated 1)
- FAM120A (family with sequence similarity 120 member A)
- GANAB (glucosidase II alpha subunit)
- GDE1 (glycerophosphodiester phosphodiesterase 1)
- GGCT (gamma-glutamylcyclotransferase)
- GLB1 (galactosidase beta 1)
- GPX4 (glutathione peroxidase 4)
- HADHA (hydroxyacyl-CoA dehydrogenase trifunctional multienzyme complex subunit alpha)
- HADHB (hydroxyacyl-CoA dehydrogenase trifunctional multienzyme complex subunit beta)
- IDH3G (isocitrate dehydrogenase (NAD(+)) 3 non-catalytic subunit gamma)
- KARS1 (lysyl-tRNA synthetase 1)
- KDELR1 (KDEL endoplasmic reticulum protein retention receptor 1)
- KPNA2 (karyopherin subunit alpha 2)
- LSM3 (LSM3 homolog, U6 small nuclear RNA and mRNA degradation associated)
- LSS (lanosterol synthase)
- MAML1 (mastermind like transcriptional coactivator 1)
- MDH1 (malate dehydrogenase 1)
- MPV17 (mitochondrial inner membrane protein MPV17)
- MTDH (metadherin)
- NDUFC1 (NADH:ubiquinone oxidoreductase subunit C1)
- NDUFS1 (NADH:ubiquinone oxidoreductase core subunit S1)
- NDUFS8 (NADH:ubiquinone oxidoreductase core subunit S8)
- NSDHL (NAD(P) dependent 3-beta-hydroxysteroid dehydrogenase NSDHL)
- PDCD6 (programmed cell death 6)
- PPM1G (protein phosphatase, Mg2+/Mn2+ dependent 1G)
- PPP1CA (protein phosphatase 1 catalytic subunit alpha)
- PPP2R1A (protein phosphatase 2 scaffold subunit Aalpha)
- PRDX3 (peroxiredoxin 3)
- PSMB2 (proteasome 20S subunit beta 2)
- PSMD8 (proteasome 26S subunit, non-ATPase 8)
- PSMD9 (proteasome 26S subunit, non-ATPase 9)
- PTOV1 (PTOV1 extended AT-hook containing adaptor protein)
- RAC1 (Rac family small GTPase 1)
- RAD23B (RAD23 nucleotide excision repair protein B)
- SDHA (succinate dehydrogenase complex flavoprotein subunit A)
- SEC13 (SEC13 homolog, nuclear pore and COPII component)
- SEC24C (SEC24 homolog C, COPII component)
- SEM1 (SEM1 26S proteasome subunit)
- SF3B2 (splicing factor 3b subunit 2)
- SKP1 (S-phase kinase associated protein 1)
- SLC35A1 (solute carrier family 35 member A1)
- SMARCD2 (SWI/SNF related BAF chromatin remodeling complex subunit D2)
- SMG7 (SMG7 nonsense mediated mRNA decay factor)
- SOD1 (superoxide dismutase 1)
- SREBF1 (sterol regulatory element binding transcription factor 1)
- SSR4 (signal sequence receptor subunit 4)
- SUMO1 (small ubiquitin like modifier 1)
- SYPL1 (synaptophysin like 1)
- TECR (trans-2,3-enoyl-CoA reductase)
- TMBIM6 (transmembrane BAX inhibitor motif containing 6)
- TMED2 (transmembrane p24 trafficking protein 2)
- TRAPPC3 (trafficking protein particle complex subunit 3)
- TRIM28 (tripartite motif containing 28)
- UBE4A (ubiquitination factor E4A)
- VBP1 (VHL binding protein 1)
- VPS26A (VPS26 retromer complex component A)
- WBP2 (WW domain binding protein 2)
- YWHAB (tyrosine 3-monooxygenase/tryptophan 5-monooxygenase activation protein beta)
